GO term: nuclear transport
Species: Dictyostelium discoideum
Database: Gene Ontology annotations
Description: The directed movement of substances into, out of, or within the nucleus.
Identifier: GO:0051169
Synonyms: nucleus transport
Parent terms: is a intracellular transport
Child terms with annotated genes: nucleocytoplasmic transport (94)
Aspect: biological process
Evidence codes: IEA electronic annotation

Genes annotated directly (2):
- xpo4 (exportin 4): involved in, IEA
- xpo7 (RAN binding protein 16): involved in, IEA

Further genes annotated to more specific terms (92):
- nvl (AAA ATPase domain-containing protein)
- DDB_G0273795 (hypothetical protein)
- nup107 (nucleoporin 107)
- ranB (GTP-binding nuclear protein Ran)
- cnrP (importin 9)
- nmd3 (60S ribosomal export protein)
- DDB_G0269502 (hypothetical protein)
- prmt1 (protein arginine methyltransferase)
- DDB_G0279367 (hypothetical protein)
- DDB_G0285363 (hypothetical protein)
- DDB_G0277993 (hypothetical protein)
- DDB_G0273285 (hypothetical protein)
- DDB_G0285361 (RNA recognition motif-containing protein RRM)
- ipo13B (importin 13)
- rae1 (WD40 repeat-containing protein)
- DDB_G0269860 (hypothetical protein)
- DDB_G0294292 (unclassified GTPase)
- DDB_G0281367 (hypothetical protein)
- nup62 (nuclear pore protein)
- nup54 (nucleoporin 54)
- ncbp1 (initiation factor eIF-4 gamma middle domain-containing protein)
- DDB_G0279045 (hypothetical protein)
- DDB_G0292662 (hypothetical protein)
- xpot (armadillo-like helical domain-containing protein)
- DDB_G0282431 (hypothetical protein)
- DDB_G0272318 (hypothetical protein)
- DDB_G0287633 (DSS1/SEM1 family protein)
- nup93 (nucleoporin 93)
- DDB_G0268790 (hypothetical protein)
- DDB_G0279039 (hypothetical protein)
- accA (acetyl-CoA carboxylase)
- xpo6 (exportin 6)
- DDB_G0291650 (importin subunit beta-3)
- xpo5 (armadillo-like helical domain-containing protein)
- xpo1 (chromosome region maintenance protein 1)
- sec13 (WD40 repeat-containing protein)
- DDB_G0276413 (armadillo repeat-containing protein)
- DDB_G0293534 (hypothetical protein)
- DDB_G0279663 (SAP DNA-binding domain-containing protein)
- DDB_G0269722 (hypothetical protein)
- thoc2 (hypothetical protein)
- DDB_G0284241 (proteasome component region PCI domain-containing protein)
- DDB_G0291838 (hypothetical protein)
- DDB_G0267918 (hypothetical protein)
- DDB_G0289573 (hypothetical protein)
- DDB_G0286455 (hypothetical protein)
- DDB_G0268246 (hypothetical protein)
- DDB_G0278973 (hypothetical protein)
- ltv1 (hypothetical protein)
- nup85 (nucleoporin 85)
- DDB_G0293878 (hypothetical protein)
- DDB_G0272200 (hypothetical protein)
- DDB_G0278271 (hypothetical protein)
- helC (DEAD-box RNA helicase)
- ipo4 (importin 4)
- nutf2 (nuclear transport factor 2)
- nup155 (nucleoporin 155)
- DDB_G0285563 (hypothetical protein)
- DDB_G0273595 (hypothetical protein)
- DDB_G0267642 (hypothetical protein)
- nup98 (hypothetical protein)
- DDB_G0283745 (armadillo-like helical domain-containing protein)
- DDB_G0276109 (hypothetical protein)
- DDB_G0274915 (hypothetical protein)
- DDB_G0279765 (hypothetical protein)
- ranA (GTP-binding nuclear protein Ran)
- DDB_G0281747 (OPI10 family protein)
- ipo13A (importin 13)
- sdad1 (SDA1 domain-containing protein)
- thoc1 (hypothetical protein)
- thoc6 (WD40 repeat-containing protein)
- ncbp2 (RNA recognition motif-containing protein RRM)
- DDB_G0274789 (hypothetical protein)
- DDB_G0272294 (hypothetical protein)
- calA (hypothetical protein)
- DDB_G0292886 (hypothetical protein)
- DDB_G0288073 (hypothetical protein)
- DDB_G0279693 (hypothetical protein)
- tnpo (hypothetical protein)
- nup133 (nucleoporin 133)
- DDB_G0276255 (hypothetical protein)
- eIF6 (eukaryotic translation initiation factor 6)
- fray2 (FRAY subfamily protein kinase)
- thoc7 (hypothetical protein)
- DDB_G0273149 (hypothetical protein)
- ranbp1 (Ran binding protein 1 domain-containing protein)
- DDB_G0278851 (hypothetical protein)
- fray1 (FRAY subfamily protein kinase)
- DDB_G0276031 (WD40 repeat-containing protein)
- DDB_G0274327 (IWS1 family protein)
- erkB (ERK subfamily protein kinase)
- DDB_G0288355 (RmlC-like cupin family protein)
